Organism: Homo sapiens
Source: LncTarD

Positively regulated targets (1):
- mXIAP: Aging, ceRNA(miR-6507-5p), apoptosis process(+); PMID 34336120

Regulator (lncRNA or gene): NONHSAT140844
